MEIS3 (Meis homeobox 3)
Homo sapiens, ChEA3 tissue library, prostate

Content: genes co-expressed with the factor in samples of this tissue

Co-expressed genes (300):
STAT6 ZBTB4 SLC12A4 MYO15B BOC FGFR1 ADAM33 TEP1 ADGRA2 PLEKHO2 HIC1 NLRP1 PML NECTIN2 LCAT MYO1F FBLN1 ELN SYMPK RBPMS SNX33 TEAD3 PLIN4 SMTN PPP1R13B
ZSCAN18 PHYHD1 SYT7 ARHGEF17 FES TNS2 ZNF423 PHLDB3 CD74 CRTC3 PRKD2 MMP2 CALCOCO1 CRY2 TGFB1I1 IL4R AOC3 TRAPPC12 PALM ADCY5 DENND2B PPP1R12C CSRP1 TAGLN IRAG1
EBF4 IRF9 CUX2 GABBR1 KSR1 APCDD1 SYNPO SGSM2 JAM3 ARHGEF40 CRISPLD2 PARVG TRPM4 PDGFRB POU6F1 BCAS1 SHC2 CACNA1H ITGA7 SDK2 ANPEP TNS1 PTPRN2 CBFA2T3 COL27A1
SORBS3 A2M MYH11 ADCY4 GSN TNFSF12 GALNT17 DMPK AKNA RIN3 CNN1 PNPLA7 FOSL2 ACTG2 NDEL1 DTX2P1 ZHX2 SEMA4G NTNG2 MFGE8 SHANK3 KLHL29 C1S PARP6 DUSP1
MYLK SPEG JUNB TTLL3 KANK1 LARGE1 NLRC5 NID1 PLEKHG2 EPAS1 STAT5A CHRM1 WFDC1 DTX3 FOS ADHFE1 FAIM2 CLIP3 TRANK1 ACTA2 DOCK6 LENG8 STAT5B LIMS2 TACC2
ITGA11 PDLIM7 CBX7 FBLN5 SLC27A1 COL15A1 SIK3 DACT1 FURIN KIAA1755 SRF CYTH1 COL18A1 GGT5 NFASC TCF25 FCHSD1 FCGRT COL4A2 ITGAX MXRA7 MEF2D FNBP1 PDZRN3 TOM1L2
PIP5K1C C1R TPCN2 BTN3A1 RP11-5A19.5 EVA1C WNK4 UBA7 SLC8B1 THSD4 PARVA PER1 CHRNA2 EZH1 ISLR HLA-DOA ADAMTS10 NR4A1 JUN ACAP1 TRIM56 ADD1 DES EGR1 PHLDB1
DMWD IGFBP4 FBXW4 TIMP3 ROR2 ACCS ALDH1A2 CTIF SNRNP70 HLA-E SIDT2 FBXL7 SAMD4B IL10RA RASL12 CSF1R EMILIN1 PLEKHA4 PALLD SNED1 ITPKB ATP6V0A1 SERPING1 FILIP1L KCTD10
COL14A1 CTDSP2 NUCB1 A4GALT FMNL3 PRRT2 PHF1 LTBP4 TCF7 MIDEAS HLA-DRB1 SMG6 SYNE1 LA16C-3G11.7 ARHGEF7 CD93 KCNMB1 HSF4 LHFPL6 ANO7 TIMP2 TNXB PTGIS DNAAF9 HGSNAT
MATN2 ZFP36 ZNF655 SVIL NXPH3 GREB1 INSR TPM2 SOD3 SOCS2 MAP6 CIITA PHYKPL MBD6 PAOX ANGPTL2 CREB3L1 MARK4 COL16A1 PAMR1 CCDC9 ALOX15B EFCAB12 FOXP4 WNT5B
PYGM ARHGAP8 TSHZ3 CACNG4 TRIM8 MON1B STAT3 KDM5D WHRN AUTS2 HLA-DPB1 SIDT1 KLF2 SLC45A3 MAPK10 CSRNP1 SOCS3 HLA-C FZD7 CX3CL1 GRAMD4P3 ZFP36L2 TBC1D10A RP11-536C10.13 SHFL
FAM3B EXD3 BGN GTPBP1 PNMA8B PPP1R12B FRMD4A NXF1 COL4A1 DAAM2 SORBS1 ENG MSRB3 FYN PID1 P2RX1 ITGA5 CTDSP1 GADD45B ACACB IRS2 RABEP2 NUMBL NEIL1 SUN2
